Organism: Homo sapiens
Source: Enrichr library Virus-Host PPI P-HIPSTer 2020
Set type: human proteins that interact, or are predicted to interact, with a virus or viral protein
Resource: http://phipster.org/

Genes (23):
ATM BAG3 BRCA1 ELAVL1 ESR1 GRB2 MDM2 NPM1 SFN SRC STAT1 STAT3 TAP2 TERF2 TK1 VCAM1 VCP YWHAB YWHAE YWHAG YWHAH YWHAQ YWHAZ

Set: Human papillomavirus type 32 early protein (gene: E1)
